# MP_ABNORMAL_NEURONAL_PRECURSOR_PROLIFERATION

Organism: Mus musculus
Source: MSigDB 2026.2.Mm, Mammalian Phenotype Ontology

any anomaly in the ability of a neuroblast population to undergo rapid expansion by cell division

Members (73):
- Arid1b (AT-rich interaction domain 1B)
- Ascl1 (achaete-scute family bHLH transcription factor 1)
- Bbs1 (Bardet-Biedl syndrome 1)
- Bloc1s2 (biogenesis of lysosomal organelles complex-1, subunit 2)
- Btg1 (BTG anti-proliferation factor 1)
- Cdkn1a (cyclin dependent kinase inhibitor 1A)
- Cdon (cell adhesion associated, oncogene regulated)
- Cep135 (centrosomal protein 135)
- Chd7 (chromodomain helicase DNA binding protein 7)
- Chmp1a (charged multivesicular body protein 1A)
- Cnr1 (cannabinoid receptor 1)
- Copb2 (COPI coat complex subunit beta 2)
- Crmp1 (collapsin response mediator protein 1)
- Cux2 (cut-like homeobox 2)
- Cyren (cell cycle regulator of NHEJ)
- Dgcr8 (DGCR8, microprocessor complex subunit)
- Dmrta2 (doublesex and mab-3 related transcription factor like family A2)
- Eml1 (echinoderm microtubule associated protein like 1)
- Ferd3l (Fer3 like bHLH transcription factor)
- Fmr1 (fragile X messenger ribonucleoprotein 1)
- Foxg1 (forkhead box G1)
- Gap43 (growth associated protein 43)
- Gdpd2 (glycerophosphodiester phosphodiesterase domain containing 2)
- Gdpd5 (glycerophosphodiester phosphodiesterase domain containing 5)
- Gfra3 (glial cell line derived neurotrophic factor family receptor alpha 3)
- Gnb1 (guanine nucleotide binding protein (G protein), beta 1)
- Gpr37l1 (G protein-coupled receptor 37-like 1)
- Hecw2 (HECT, C2 and WW domain containing E3 ubiquitin protein ligase 2)
- Hltf (helicase-like transcription factor)
- Hprt1 (hypoxanthine phosphoribosyltransferase 1)
- Id2 (inhibitor of DNA binding 2)
- Katna1 (katanin p60 (ATPase-containing) subunit A1)
- Katnb1 (katanin p80 (WD40-containing) subunit B 1)
- Kdm2b (lysine (K)-specific demethylase 2B)
- Kif20b (kinesin family member 20B)
- Kif26a (kinesin family member 26A)
- Lhx5 (LIM homeobox protein 5)
- Llgl1 (LLGL1 scribble cell polarity complex component)
- Lmnb1 (lamin B1)
- Lmnb2 (lamin B2)
- Mcph1 (microcephaly, primary autosomal recessive 1)
- Mir34a (microRNA 34a)
- Myt1l (myelin transcription factor 1-like)
- Nap1l1 (nucleosome assembly protein 1-like 1)
- Ncor2 (nuclear receptor co-repressor 2)
- Neil3 (nei like 3 (E. coli))
- Neurog2 (neurogenin 2)
- Nos3 (nitric oxide synthase 3, endothelial cell)
- Nr2e1 (nuclear receptor subfamily 2, group E, member 1)
- Pax6 (paired box 6)
- Phox2b (paired-like homeobox 2b)
- Plxnb2 (plexin B2)
- Prkab1 (protein kinase, AMP-activated, beta 1 non-catalytic subunit)
- Prnp (prion protein)
- Prpf40b (pre-mRNA processing factor 40B)
- Psen1 (presenilin 1)
- Pura (purine rich element binding protein A)
- Ranbp1 (RAN binding protein 1)
- Rbfox3 (RNA binding protein, fox-1 homolog (C. elegans) 3)
- Rbl1 (RB transcriptional corepressor like 1)
- Sf3b4 (splicing factor 3b, subunit 4)
- Smarca1 (SNF2 related chromatin remodeling ATPase 1)
- Sox11 (SRY (sex determining region Y)-box 11)
- Sp9 (trans-acting transcription factor 9)
- Tdo2 (tryptophan 2,3-dioxygenase)
- Tert (telomerase reverse transcriptase)
- Trp53bp2 (transformation related protein 53 binding protein 2)
- Trpv1 (transient receptor potential cation channel, subfamily V, member 1)
- Tuba1a (tubulin, alpha 1A)
- Tubb2b (tubulin, beta 2B class IIB)
- Upf3b (UPF3 regulator of nonsense transcripts homolog B (yeast))
- Wdfy3 (WD repeat and FYVE domain containing 3)
- Zbtb18 (zinc finger and BTB domain containing 18)

Exact source: MP:0004948
